HOTAIR (Homo sapiens): relations recorded in curated interaction databases

HOTAIR interacts with AGO2 (BioGRID) [PMID 24326307]; AR (BioGRID) [PMID 26411689]; ATXN1 (BioGRID) [PMID 24326307]; DDX5 (BioGRID) [PMID 27338022]; DZIP3 (BioGRID) [PMID 24326307]; ELAVL1 (BioGRID) [PMID 24326307]; EZH2 (BioGRID) [PMID 21123648, 22659877, 23624935, 24320048]; MEX3B (BioGRID) [PMID 24326307, 27338022]; RUNX3 (BioGRID) [PMID 29417297]; SNUPN (BioGRID) [PMID 24326307].